# SP5

Organism: Homo sapiens
Source: Harmonizome dataset JASPAR Predicted Human Transcription Factor Targets 2025
Set type: transcription factor
Association: target gene-transcription factor associations predicted using known transcription factor binding site motifs
Measurement: association by computational motif search

Sp5 transcription factor.  (NCBI Entrez Gene Database, 389058)

Genes (2500):
SLC25A6, CFAP410, GTPBP6, PAOX, H4C15, PCBP3, COL6A1, TBCD, RBFA, PRR20E, CST3, KLHL21, FARP2, MIA3, MAZ, MTRR, LRIG1, USP12, KLK6, TLE2, CHD6, VCY, MAOA, NCAPH2, GRID1,
RAD21L1, PITPNA, NMT2, SEC16A, AFDN, SLC17A7, CFAP90, DOK7, CHTF8, DERPC, MRPL41, FMNL3, ADCY6, ZBTB2, NRXN2, ASMTL, CTDSPL, TTLL12, SCYL1, MAPK3, CACNA2D3, MMP23B, SUN1, SHTN1, ISYNA1,
CLASP1, CHCT1, KMT5B, CACNG6, GOLGA8A, BRD1, PPP3CA, PCBP1, UBXN6, OLFM2, KCNJ4, GDF11, CDC42EP5, CCNQ, USF2, SHANK1, LOC102724428, CMIP, KCNJ11, BAIAP2, DCUN1D2, ZFR2, KLHL26, ZNF480, ATXN1,
RNF212, ARL4C, PRICKLE1, RCOR1, SEL1L3, FBXL16, NFATC1, SLITRK2, ETF1, CCNI, DENND1A, AP3D1, POLK, UNC13D, ELF2, LARP4B, COG1, SAP130, POU2F2, SHC2, GPRIN1, MAPK8IP2, B4GALNT4, IFT25, KCNH8,
PANX2, PER3, FOXO6, ST20-MTHFS, CYP27C1, TXNL4A, AK8, COX6B2, NOTCH1, NFYB, SAMD1, SLC25A23, GALNS, LAMC1, SCO2, PIEZO1, LONP1, PTPRN2, OPN1MW3, CHKB, AHDC1, TRIM6-TRIM34, DNMT3A, LRRC42, BCL11B,
CHST9, TMSB15C, ATP2B4, SLC25A25, DCHS1, VPS9D1, HSPG2, PARD3, WNT7B, ARL8A, MAP3K1, BEGAIN, CASKIN1, SSBP2, MYO1E, ASAP3, SLC6A3, RAB40B, KCNQ3, LRRC75A, PIP4K2B, WNT6, CYRIA, POGZ, YBX2,
JAZF1, SALL1, FBXO36, ADGRL1, TMEM87B, AGRN, USP48, CHCHD7, CACNB1, PXMP2, MYBPC2, PXDN, GNAQ, UBE2G1, RASGRP2, WNT7A, NOTCH2NLB, ACAN, NAIF1, SHANK3, UBQLN4, HSD17B14, ATP4A, COL18A1, DPYSL4,
TPPP, PATZ1, CDKN2D, RCAN2, NCKAP1, ZNF395, AKR1B10, CTAG1B, CNKSR3, NBPF10, TEAD4, PEBP4, PHF13, GPR153, LMBR1, TSPY10, NTRK3, TCFL5, ZBTB20, ATL2, SLC12A4, CSNK2A2, ARHGAP21, RARRES2, MELTF,
RAB11FIP4, SLC39A13-AS1, ABO, IGDCC3, LY75-CD302, PRKAA2, PLPP3, CACNA1H, RHOD, FIGNL2, FAM110C, ABCD1, VAV2, GNG4, SCUBE1, RORA, MCF2L, BRD4, LAMTOR2, PHF23, RGS12, SPDYE10, EBF4, NOTCH3, SSX2IP,
GRB10, SHISA6, SLC9D1, GRIK3, RAB3B, HCN2, TMEM54, NPIPA8, CAMSAP1, POFUT2, LMF2, FASN, PCBD1, TSEN54, JPH1, H3C7, RPL15, REEP6, CHST1, PRRT4, GNG7, ZBTB18, CASKIN2, NFKBIA, MCRIP1,
CELSR3, CRLF1, RHPN2, PRKCA, PLAG1, PPP4R1, LRRC3, MRC2, KLHL22, CREB3L4, CDON, RPH3AL, LAMA1, BNC1, NXN, MAD2L2, ABR, TNIP2, IL11, SLC25A15, DDTL, MERTK, ZIC2, ZNF71, UBIAD1,
ABHD11, ANKRD11, DLGAP3, TMEM253, GPHRA, CCDC40, UQCC5, SPG7, DIRAS1, TMEM187, PNMA6E, SUMO2, TXN2, KCTD11, PWWP2A, TUG1, MBOAT2, HMGN1, RALY, ANKRD44, FAM131B, LAMA5, RCAN1, SMAD2, MAP1LC3B,
KCNN4, PURB, TCF3, PACSIN2, DPEP2, HDAC9, UNC79, ANPEP, TAF5L, ZSWIM9, GPR161, FNBP1, HTR1D, MFSD12, DNAAF3, TRERF1, FEM1C, EEFSEC, PDS5A, SACK1H, GPC1, CDH2, ATP2A3, MYH9, JAKMIP1,
RGS7, SSC5D, FRRS1L, FAM25G, CRYGN, ARFGAP1, KCNH2, ALS2CL, RAP1GDS1, CORO2A, PDLIM3, KLF12, CBX2, TMEM59L, ASPG, SOS2, TSSK3, SYNCRIP, FAM89A, B3GAT1, TMEM130, TUBB4A, FOXP4, UPF2, TNFSF12-TNFSF13,
TMC4, FZD7, PXDC1, PSMG2, CLTCL1, LPAR1, ABL2, ISCA2, ITPK1, WDR81, KPNA1, MAP3K9, ANKMY1, WIZ, DAND5, ELAVL3, ZNF768, MAD2L1BP, ONECUT2, HOXA4, CBX4, SUSD6, HAUS7, MARCHF9, CYTH1,
ULBP3, WIPI1, SIX2, SMCO4, PNCK, AXIN2, PRDM12, CIMIP3, B3GNT9, TNNI3, IRF2, CYB561, SDK2, ALKAL2, HNRNPC, TCF7L2, LRFN1, ATXN10, ASPNAT, DVL1, ARHGDIA, CNN2, PGAM4, MEGF8, NRIP1,
NIN, CPNE2, AMFR, EZH1, MAFG, HMX3, BTBD7, RALGDS, USP49, KMT2C, CHST14, POLE, PTGIR, LARP1, SETD5, PPP2R3B, PRKCZ, SH3BP4, SYCE1, STK39, PROC, NPC2, FBXW4, FAM219A, FRMPD3,
TDRP, HES6, AP2A1, MYO10, URB2, HYOU1, DUSP7, QTMAN, FAM9A, P2RY8, POLGARF, GIT1, TMEM65, EPB41L2, FSTL1, PKD1, RNF103-CHMP3, AKT2, PDZD2, BCLAF3, OTUD7A, SPRED3, ZCCHC24, GGN, RHEB,
THAP12, GVQW3, CRTAC1, C1D, SEMA4D, PRNP, RARG, DHDDS, BEX2, RNF157, ZBTB17, GRIN2C, TMEM200C, RGS17, MAPK12, CDYL2, TSPAN9, MEX3D, SYT7, PGP, MIPEP, DDX6, ANKRD50, POU3F1, CDH15,
EGFLAM, HES7, STARD13, PEAR1, KCTD9, NANOS1, GTPBP2, MSL1, RRM2B, PCDH1, PRELP, ENTREP2, FAM81A, HID1, FAM120A, FGF22, SPIRE1, GRAMD2A, CASP3, PPDPF, ZBED4, ZBTB22, ARID3B, UBL4A, UBALD1,
PSD2, UFSP1, NONO, HNRNPUL2, STRN4, AKT3, CREM, MARCHF6, TMEM271, NACAD, SRCIN1, WNT4, CPNE7, USP34, WDR59, OC90, RBM15, IFT81, LYNX1, DOP1B, SPPL2A, CDC34, KCNG1, ARFGEF2, TSTD1,
FAM193A, CEP57, FBRSL1, SLC2A4RG, HELZ, ANKRD40, HOMER3, NLRP3, ZSWIM6, RAB11FIP2, PITX1, ENAH, CHD1, LOC390937, ELFN1, CLIP2, LILRA6, ZNF846, RRP12, SDK1, GAL3ST3, HCN4, SELENOW, XRCC2, DLG5,
HMGA1, HDAC4, PKN2, LHX3, NCAM2, SLC35B2, ATP5F1D, GATD1, FNDC4, MORC2, PDGFA, SYNE3, NPPC, SEZ6L, PPIC, MSL3, CPLX1, AP1S3, TMEM82, SOX13, ASAP1, GINM1, FLII, SLBP, SOX7,
GAD2, CDK19, PITPNM3, ANAPC4, SLC22A23, HDHD3, ABCB10, NHSL3, POU6F1, USP35, CEND1, SAMD4A, ZNF784, CNN3, KCNMA1, EGLN3, FLOT1, CBL, CORO1C, TONSL, FAM171A2, RPS6KA3, ARHGAP35, JMJD6, ZHX1,
ANKRD13B, TMEM18, PGBD5, EHD2, DARS1, MAPK11, CUX2, FZD5, VIPR2, OTUD4, UBE3A, FGFR2, MIMS2, TMIE, NTAQ1, EPHA6, C2CD4C, TBC1D9B, GPR155, ADCK2, MYO9A, CASK, DPEP3, KIAA0930, MEGF11,
ZNF316, TEDC2, VEGFC, SLC6A4, GPSM1, PLPPR3, E2F8, FBXO41, RABEP2, EDF1, PDLIM1, MBNL3, KIF13A, RGS10, DKK3, RGS11, ZNF367, HRH3, C2CD2, EMD, IRS2, ICOSLG, RRBP1, HYCC1, PPP1R13B,
TAL1, RNF228, SIX5, UBE4B, AURKAIP1, ALX4, PKN1, GDNF, TMEM240, SCARF2, TTC9C, KCNIP2, HNRNPA2B1, CDH22, LY6H, XKR4, PRSS33, H2AC19, R3HDM2, A4GALT, MAP6D1, LYNX1-SLURP2, DGKD, TSPAN5, HIP1,
ADCY9, SMIM10L2B, KLF16, EXPH5, JMJD8, MTUS1, ADAMTSL5, AMDHD1, RIMS2, GNG13, ELFN2, MAP2K2, PNKP, IER2, ATP2B3, STX10, GPR143, SLC39A3, KMT2B, SHROOM2, DHTKD1, CARD10, ATP6V1E2, ULK3, ITM2C,
SPTBN1, KHSRP, RGS9BP, TLE5, PPP1R14C, KPNA2, CCDC3, PPP1R1B, RAB20, GLB1L2, IQANK1, QSOX2, ZNF260, ZNF629, TMEM120A, SLC75A1, COPS7B, IGF2BP1, SGCB, PPM1K, RPS6KA5, SCAMP5, TBXT, ENO3, PCSK4,
RSF1, MZT2A, CORIN, PPP2R2A, CYTH3, BACH2, GMFG, LBR, PKMYT1, NUP210, CTXN1, DENND4A, TRIO, BORCS8, SH2D3A, CD209, PNMA6F, C1QTNF5, CRLF2, SPRN, ILRUN, KCND3, DCBLD2, CCDC93, TIGD2,
CD24, PALM, DUSP4, IGF2BP2, TOP2B, ADAM33, S1PR2, RNASET2, NKD1, PRICKLE4, FRYL, NCOA2, RNASE12, MYO1D, NCOR2, TRIM33, COLEC12, TMEM44, DYNLT2B, GNA11, MEGF6, TEX2, H2BC4, CALY, RICTOR,
DCAF1, ZNF652, TIPE1, SMIM1, DACT3, GSE1, PIGU, ZZZ3, GKN1, LRRC3C, DCDC2C, DBN1, SLC25A1, PTBP3, RHBDF1, ICA1, NKAIN4, IRX2, ADAP1, LHX4, LRRC23, TNFSF4, RPUSD1, ZNF808, CDC42BPB,
SIGIRR, ZDHHC11B, HMGB2, NPTX1, PLXNB1, KNDC1, ANKRD33B, INPP5A, SEMA5A, CSRP2, PUSL1, IGSF9B, CCZ1B, HBA1, TXNDC5, SYCP2, TCERG1L, MMP15, PROCA1, CDK4, NOL4L, STX2, L1CAM, FBF1, PGF,
TMEM132B, YY1AP1, FAM174C, HDDC2, SBNO1, ENTHD1, FLRT1, CCDC9, LRRFIP1, SLC43A2, PEAK1, CAPN15, CYB5R3, LIMD2, RAB22A, DIDO1, SCAF4, CTNNAL1, AK7, PGGHG, BAG1, KPNA4, P4HA3, ZNF787, PARD6G,
SHB, METRNL, ARVCF, WASHC1, PTPN3, XPO6, PALM2AKAP2, NUMBL, HBA2, KCNG3, B4GAT1, SELENON, BCKDK, JAG2, CSTB, ADAM10, PLXNC1, SLC26A1, CASTOR2, MAPKAPK2, HHIP, SQSTM1, SNAI3, PPP1R1A, MEX3B,
WHRN, ELF4, AUTS2, NCOA3, VEGFB, ATG4B, THAP4, UBTD2, SRMS, SNAP91, CAMK2G, BRD3, ZNF557, MBD3L3, TEC, TRAM2, CHKA, TOX4, SLC17A5, APEH, TMEM129, RNPC3, ABHD17B, SIX4, CADPS2,
PLIN4, BNC2, CCDC102A, HDGFL2, USP9X, RASSF2, IGFBP4, PRSS51, GNG12, ING3, ACE, FNIP2, GSK3B, TCL1B, NDUFAF6, SEMA6B, SUMO1, DHX15, RAX, BMP7, CRLF3, XRCC3, NTN3, ZFYVE21, HSPE1-MOB4,
SLC44A2, STK40, SIM2, ACVR2B, CLIP1, E2F6, NXPH4, HJURP, NPHP4, ERRFI1, DIP2C, PLEKHH3, KDELR2, SLC25A51, DAPK3, ASXL2, NKX3-1, RAPGEF5, PRKAR1B, DZIP1L, EPB41L3, FECH, ARHGAP12, SMIM44, ASH1L,
MSTO1, KDM5B, GPR173, LCORL, CUL2, IVNS1ABP, TOX3, ZNF274, CNOT12, BCL7B, IZUMO4, KIF21A, LRRC4B, BLACAT1, TMBIM6, ZFPM1, IRF2BPL, TSNARE1, RAPH1, CCDC57, LPAR2, PHF21B, REV1, COPZ2, ARHGAP39,
MNT, SOCS1, SLC38A2, PMEPA1, KCNH6, COMMD3-BMI1, USF3, OPTN, RMI1, WIPF1, WDR37, FAM13A, KRT19, BAG5, BCL2L12, SKI, STON2, RASGEF1C, SYNDIG1L, NLGN2, TMEM201, CELSR1, KCTD21, NUBP2, DHPS,
BMP2K, DICER1, IGSF3, DNLZ, TMED1, PHLDA2, PPY, KCNH3, SMG1, SLC35D3, PIP4P1, RELB, FLT4, PARP11, TM6SF2, BTG3, RUNX1T1, HLA-C, VDAC1, DEXI, RHOG, SNTG2, PCDHA4, CSRNP2, MPP3,
CD99, PRAG1, PRAC1, ZNF625, SLC15A3, CSNK1D, SOX1, TALDO1, AGPAT3, CBLN1, TSPAN10, USP36, ZNF703, STRBP, LMX1A, ADAM11, KCNA3, SNAI1, FGFR3, KCNQ2, GTPBP3, NDUFAB1, ANO8, DENND1B, IQSEC2,
ZDHHC9, MYCL, CSNK1G2, NUTM2E, SSH1, DCXR, RAN, TBX2, RBFOX2, NAB2, GRB2, CCDC122, GDF7, UNC119, ADRA2C, CPSF7, IRS1, SDHAF2, CIAO3, TAMALIN, BCL6B, LOC102724560, SMKR1, STAC2, TSPAN7,
LRRC27, EEPD1, NSUN2, COPRS, MYO5A, ROGDI, CDC42BPG, KLF13, HELZ2, USP13, TRPV4, NRAS, MBD1, LHFPL6, PRDM6, TTC27, SHD, GRIPAP1, CHD4, CADPS, IRF3, TMEM255A, RTN4RL1, CHRNB4, ATP8B2,
NDRG2, FKBP9, ACAP2, HNRNPD, MTCL2, MADCAM1, COA8, CERS1, MPHOSPH6, TSPAN14, JAK1, KCNA7, EMILIN3, CACFD1, SLC7A5, CEP95, PBX3, BRF1, TRMT61A, ARHGAP17, SMIM29, IRX3, FOXL2NB, ASPH, FOXL2,
TMEM52, SIN3A, TADA1, DGKE, MICALL2, GALNT9, CD164L2, SLC44A4, KLF10, KIAA0319L, RAP1GAP2, ADIPOR1, DCAF5, INTS3, COL8A1, FOXA1, PDCD6, MSANTD4, ZNF592, CCDC88C, SMARCD2, MPC1, PPP1R2, ELOVL2, EPOP,
FAHD1, RASGEF1A, TTLL7, ADA, BATF3, NTAN1, NR2F6, TARBP1, ECHS1, ANKRD28, RNF130, BRCC3, IFFO2, MPRIP, YPEL1, SORT1, TOLLIP, SPIN3, LYPD2, FZD4, SAR1A, FKRP, NLRP2B, LRRN2, SPEG,
JMJD4, KCNC3, DYRK1B, CARD16, NKAIN3, CACTIN, KCNK9, ALPK3, MAP4K3, FTL, CLCF1, BRD10, YWHAE, UNC93B1, ZNF641, ATXN7L3, SLC6A9, RBMS1, TMEM35B, LGALS12, ACTN1, CERS6, SOBP, TTC6, GAL3ST4,
ADAMTS16, HSPE1, NABP2, PRICKLE2, CGREF1, C1QL1, ZNF524, WAPL, SMAD7, FGF3, TCF15, PRKRA, PJVK, GAB2, PPP1R12C, LRRC8E, SLC19A1, ANK1, NRCAM, LRRC37B, PLIN3, FAM162B, SLC9A8, SRGAP2, SMPD3,
ZNF423, CTPS2, ADGRB3, TEAD3, SORCS2, DUOXA1, LRP12, SEPTIN6, FBXL14, CBX1, PRKD3, TRPM7, ITPRIPL2, DDIT4L, SLC22A16, SEC63, FKBP8, MEMO1, SNX29, SLC25A29, FBLN7, PDZD4, MGAT4B, FGD5, RAB4A,
PPP2R5A, LTBP3, LRP8, RAD21, VKORC1L1, ALDH7A1, NCALD, BARX1, NCAPD3, THRB, MKRN1, SCN3B, DOT1L, OVOL1, CDV3, RING1, TMEM50B, LZTS1, MAP3K6, WNT11, ZNF337, ZDHHC20, DRD1, CORO2B, NCOA6,
ARL3, ITGB2, STARD9, GFI1, SFXN2, EP400, PLEKHA7, SLC7A10, ILDR1, COTL1, ACKR2, HIGD1A, AASS, WNT10A, TPPP3, CLMN, FAM76B, NPAS4, EPPK1, SGMS1, MARCKSL1, TANC2, PHIP, BICDL2, SHANK2,
MCOLN3, GJA4, ATP9A, TLCD2, PPIP5K1, ATP6V1A, TMPPE, GLB1, NUDT11, RAB35, ADCY8, NUCKS1, KLHL14, INA, SLC12A7, LRATD2, TLCD3A, RPP40, NAT14, RTP3, SP3, ARHGEF16, LSM14B, ST3GAL2, MYO18A,
MYORG, WLS, SYT13, TGFB1, DOCK1, MYCBP2, TLR5, TMEM160, TACC3, RWDD3, RAI2, USP6NL, DNMT1, TBC1D16, HACD2, ACVR1C, SF3A2, ATP2B1, IDI1, ENKD1, SRD5A2, HSF5, RAP2B, NR3C2, PKNOX1,
PRSS12, PIP5K1C, TRIM47, TFEB, SHROOM1, PAXIP1, IQSEC1, RUVBL1, ACOT7, RRAGC, DNAAF9, LEMD2, INHBB, SRD5A1, SAMD4B, LRRC4, MTA3, ZNF438, SERTAD3, AMMECR1L, AGO2, STK32C, ACOT12, TIMCC, CACNA1G,
PHACTR3, RILPL1, PLCD1, HSPBP1, AEBP1, GFPT1, FAM171A1, BEND7, INSYN1, MAOB, PCYT2, ADGRA3, NUDT7, PAXX, RAB29, RBMS2, ZBTB7B, ESRP1, CHRM1, TGFB3, ZEB2, CELF3, AKAP17A, TMEM91, ORC4,
RAB11FIP3, MFHAS1, BHLHE23, ZCCHC14, ZC3H7A, CARS1, UBE2E2, ITSN2, ZNF605, LMX1B, TESC, NDE1, CHFR, NBPF15, MARF1, H3C13, PTGES2, TLN1, KCNB2, GNAZ, GABBR2, KLHL11, SLC5A7, HDAC10, ATOSB,
UBE2J1, RAP1GAP, B3GALNT2, PKDCC, RBBP7, TELO2, DDRGK1, CCDC6, PYGB, SESN1, NPTX2, UCK1, RAB11FIP1, CEP57L1, INSR, AIDA, RNF216, ARPC4-TTLL3, LONRF1, CCDC88A, CTU2, OAT, SVBP, TTC13, DHX9,
ARV1, SIVA1, ZMIZ2, BICD2, ANKRD13D, SNX33, TLX1, LRP6, EMP2, PPM1M, NARS1, ATG16L2, NLRC3, PRDM8, DPYSL2, NMNAT2, PNMA2, PPP1R9B, SOX9, SRF, ELOVL7, TULP1, TFR2, PITPNM1, MBD5,
SEPHS1, ZCCHC2, BCL7C, VPS4A, TIGD5, CNTN4, VPS26C, ZBTB11, GPRIN2, NACC2, HIVEP3, CHSY1, BRSK2, COL5A1, MAP3K14, PTTG1IP, FOXJ3, RIPK4, PPP1R35, CATSPERQ, ANKRD60, HCFC1, CAMK1D, TRAM1, CLUL1,
KIAA1958, RGPD6, ADD2, TENM4, SMYD2, CDC25C, DTX3L, MAX, OSR1, CBX6, ASCL2, MOB1B, ELMO1, CERT1, RSPO3, NCDN, ST8SIA3, SLC25A37, GIGYF1, IGLON5, PTPRN, HOXC10, HDGFL3, SLC60A1, EHMT2,
RNASE1, SLC22A4, PLXNA2, CD63, CFAP45, EVA1B, CISD3, SLC22A5, PUDP, HAGH, SLC20A2, C8G, FBXW5, ADAMTS7, CCDC85C, MEF2A, TMEM141, EPS15L1, CMTM4, HS6ST1, SH3PXD2B, EME1, TMCO4, FRAT2, HM13,
CKM, MTMR7, DEDD, RRAGD, GABARAPL2, PIGP, ZFR, TRA2B, PYDC1, TSEN34, FOSL1, B4GALNT1, ZNF148, POTEF, CACNG7, SLC10A3, ETV3, REL, OGDHL, HUS1, CWC25, TUBGCP3, DNAJC22, TAOK3, PPP1CC,
SYP, LMNA, APBA1, MOB3A, METAP2, PCSK7, GORASP1, MANSC4, VDR, GFRA3, RELA, ACKR3, TMEM223, MEF2B, TP53RK, BORCS8-MEF2B, SPPL3, GBA2, PPP1R12A, LHX6, OLFM1, PHLPP2, PIGZ, ZFP36L1, RBPMS,
SMIM43, GAS2L1, PLPP2, CYS1, ZNF248, KCNH1, NUP43, GPNMB, CPAMD8, MTLN, ZSCAN1, PRSS35, AUNIP, CCDC169-SOHLH2, CAMK2D, POLE2, NTN4, TMCC3, TAF9, GABRG3, DEAF1, SDC3, MED13, HES4, AK6,
SYT5, NPLOC4, MDGA1, SLC24A3, ICAM5, FEM1B, FBXL15, RASSF3, DSTYK, CHAMP1, ABCC8, BTBD2, DIPK1C, ASTN2, ZNF813, BPTF, FXYD3, EP300, PDPK1, BRD9, SYNRG, SETD2, CYP4V2, TRIP13, ZBTB7A,
HERC2, CLSPN, UBE3C, CHN1, PRIMA1, MSRB1, FBXL13, SKIDA1, DNM1, RNASEH1, FOXK2, FBXW7, RGL2, ANKRD29, FAM220A, SMIM10L3, KANK2, ANXA4, OSBPL1A, ZYX, CT45A8, BSPH1, EXTL1, FGF21, SCAPER,
KANSL1, POLR2L, NAPSA, ABCF2, H2BC6, KLLN, HTR7, MLDHR, GRIK4, KCNB1, INAFM2, SAMD5, HIPK2, EGLN2, GNB4, NRG3, LINGO1, BTBD9, ADISSP, KLHDC3, FBXO32, FBXL3, ONECUT1, LKAAEAR1, TMEM238,
RPL28, ZMYM6, ERICH1, INTS12, TSR3, KCNK12, FHIP2A, CDIPT, RBM24, RHBDL3, ANKLE2, IGDCC4, PPP1R3F, COL8A2, GLS2, TMCO6, LRRK1, HNRNPU, KLF3, AAMDC, KIF21B, FBXO30, POLR1D, MMP28, TP73,
WRAP73, NELFCD, CDKN2A, MRPS35, PYCR3, RNGTT, PLD3, OPRK1, PURG, TKT, STAU2, PPIL6, CLDN23, WRNIP1, BCOR, SYTL2, AKAP10, SLC25A33, NRBP2, SFMBT2, SLC15A4, RNF166, PANK4, RTF2, CITED4,
ZIM2, MLXIPL, HOOK1, BSDC1, DSCAM, PEG3, ATXN3, KMT2D, EDIL3, CTDP1, GDPD2, GABRA3, AZU1, TRPV3, SRFBP1, DTX1, DMKN, ASIC4, TBC1D24, TUBA1C, GDPD5, ACSL3, SLC6A20, ARSD, ZNF777,
DACT2, HNRNPL, PPP1R3E, DTNB, PPP4R3A, ADRA2B, COX6A2, ARHGAP32, B4GALT6, NBPF11, NUP153, ANGEL2, BOLA2B, PYGO1, GSAP, RSPH10B, ARPP19, PCLO, TNFAIP8, HACD1, MRTFA, H2AC11, H2AB2, RIMKLA, PSMD13,
NADK2, FUOM, RPRML, SPTSSA, SIRT3, FN3KRP, SYDE2, TANGO2, RHOBTB1, SH3D19, AHNAK2, TMUB1, ADM2, TENT4A, MFSD6, MORC4, MEF2D, ECPAS, RYK, UBTF, RNF126, THEM6, TXNDC11, TMTC4, FOXD2,
UNKL, RGS19, KCNK13, OPRL1, ZNF746, SOX8, PDF, KIAA0040, CEP43, RAPGEF1, PPP1R14B, NAP1L4, ISY1-RAB43, LATS2, REPS1, SRSF2, RRS1, LILRB2, CLDN7, APCDD1L, BCL2L2-PABPN1, MEAF6, ADAM8, S100A4, S100A3,
PNPLA2, ERLN, BRIP1, OSTM1, GOLGA6L22, MROH6, LRCH2, NALF1, ACO1, PYGL, NHERF1, PHF2, EZH2, ZNF77, PRRC2A, TRIR, RIPK2, LIN9, STK10, AFAP1, NETO2, POLG2, CHML, MKI67, KIZ,
AQP5, NINJ1, KLF15, ACVR2A, SLC7A1, VPS16, CEP72, CD47, C3, WDSUB1, DHFR, EEA1, MTDH, COBL, ZNF16, AKAP8, TLCD4-RWDD3, PLEC, GOLGA3, SEPTIN1, SLC66A2, SLC25A39, NUP98, PGAP2, DNMBP,
IMMP2L, SLC52A2, FAM53A, PHYKPL, PLAGL1, MYBL2, UBE2L5, DMRTA2, MAGEA10, LINS1, MUC5B, TMEM119, UBE2J2, SPATA32, GRIN2A, NCBP2L, PROZ, CYFIP1, EHMT1, PTPN23, UBE2R2, TBC1D17, MAPK14, CTIF, ZNF32,
USP54, EIF6, ZNF805, MAB21L4, SH2D6, HIRA, GEMIN7, GRIP2, PTPRG, NPIPB2, PITPNC1, BCL3, TMCC1, DNAH2, MCM7, CCDC117, ANOS1, TBX6, SOCS3, SOCS2, DTD1, THBS3, VDAC2, MOSPD1, UNCX,
TLCD1, NFX1, TCEAL5, GCSH, LAMC3, PLEKHA4, XKR7, KYAT1, MINDY4, RELN, CFAP20, ACAP3, FNDC10, DDHD1, LAGE3, FAM53B, CHRM4, MED15, MAP3K2, LRRC71, SERINC5, ARRB1, BCL10, F13A1, PHYHIPL,
CCT6B, NEMP1, PPIE, SRRM5, ZNF454, GAPDH, WIPF3, CCM2, KCNH4, TBC1D4, EIF4G2, SPI1, ZNF653, ACD, SLIT3, DOCK6, MVD, DNMT3B, TNFRSF14, EEF1AKMT2, HYCC2, PHACTR2, LYPD1, NCKAP5L, THEMIS2,
RIMS3, FOXP1, ZNF823, ADM5, PPP1R3G, ANXA6, RC3H1, PDE9A, CEP170B, ATP5PD, GARRE1, PRELID3A, BCL9L, GPM6A, DRC4, PGLS, EVA1C, ESCO1, LMCD1, PRG2, KAT6B, H2AC1, ARTN, FZD10, ARMCX2,
ERAP1, TMC6, RNF8, NDUFV2, FBXO5, TMEM229B, CDK9, GNPDA1, CEACAM7, LRRC75B, EFNB3, BLTP2, COX5B, HS3ST6, TOR1B, NCBP1, GPR158, NYNRIN, TSTD2, SPIB, PUM3, LPCAT1, MTCH1, TIRAP, UCN,
GRTP1, IDH2, SLC32A1, TCF19, THAP7, CCHCR1, SCGB1D1, LAD1, NEFH, POLR1A, CIZ1, KCNMB4, DUSP16, PPAN-P2RY11, KCNE3, CRTC2, EDA, CHRAC1, SLTM, HOXB9, PDE7A, AP5B1, THBD, MBOAT7, TMEM215,
TRIB1, KANSL2, DAXX, RYR1, POLD2, CZIB, DHH, HS3ST5, FGF19, ANK3, RAMP3, LGALSL, MPST, GINS4, NBPF14, POMGNT2, SDR39U1, FZR1, FAM241B, PHB1, DHRS13, ATAD2, SRGAP2C, YWHAZ, GUSB,
ALKBH6, PNPLA3, SLC1A2, FAT1, TAPT1, OXGR1, ADAMTS8, MEX3A, NPY2R, FOXF1, NAA50, MOB1A, REV3L, GOLT1A, TSHZ2, EML5, SPRY4, TRIM65, ODAD3, RSRC1, LSM5, YWHAB, SORCS3, AVL9, COL11A2,
MMD, TMEM177, DDN, DECR2, PLPP4, HOXA10, UNC5A, DNPEP, HOXA10-HOXA9, OMA1, EFNA2, POLR2A, PHF10, PATJ, SPIN2B, FAM181B, IRF6, SH3GL1, RFPL3, KIAA1614, ATP13A2, LRIG3, TWIST1, N4BP2, LAMA4,
RAB6B, FBN1, KDF1, DDX39A, SURF4, GID4, PDZD11, DMXL2, KLF2, CITED2, RANBP17, SLC25A22, SUSD1, RNF168, NAAA, SYNGAP1, ZNF837, SDCCAG8, KLHL25, BLOC1S2, CETN3, RNF24, KCP, PARP1, GNPTG,
PLIN5, DHCR24, DLGAP1, OCA2, YWHAH, TMEM131, CCDC71L, RXRB, INTS1, TAX1BP3, RABGAP1L, IRAK2, RTN2, PRKCE, RGMA, PTGR3, ZDHHC24, SLAIN2, MATN3, MTA1, TMTC1, DDX19B, CCER2, AARS1, ATXN2L,
IRX1, SHISA2, CLSTN1, LDB2, IL13, CCNK, LNX1, POLR2J3, FAM217B, RASD1, AANAT, PANK3, HPS1, KCTD10, PTDSS2, KRTCAP2, DOCK11, UBE3B, AQP3, TRDMT1, SMG5, FAM169A, FOXJ1, SOWAHB, TMEM79,
NT5C2, TRPC3, SBK2, FOSL2, SCYL3, ADGRB1, PICALM, OTULINL, MYLK3, METRN, ACSF2, CMTM6, ZNF730, AGPAT2, FN1, NAGA, ATG12, CASTOR1, DAG1, ADCY4, SCN9A, APOC4, HDAC7, CCL26, RINL,
FUT1, CBFA2T2, SPATA31A6, FAM240C, DBI, MARCHF3, DENND2C, ABCA5, GAK, IL15RA, POFUT1, PLAGL2, SRSF4, AHI1, EPB41L4B, KANK3, B3GNT7, H2AZ1, RNF115, EIF4E, GSTZ1, POMT2, ARFGEF1, COL5A3, RASEF,
TRAP1, ARL5A, ARGLU1, BGN, TPTEP2-CSNK1E, CD58, UPF3B, FLOT2, UXT, DCTD, PACS2, RELL1, CXCL16, GPR157, CDIP1, TRAK1, MRPL14, PRDM4, MOGS, EVI5L, ZFP36L2, SFXN4, FRMD5, SLC9A7, CNOT1,
COMMD5, ZMYM1, ICAM1, NUMA1, ZBTB45, PWWP2B, B4GALT4, NPAS3, ATP8B1, ANKRD34B, CELF5, GTF2IRD2B, SLC4A10, RPS19, SPATA2L, ELOVL1, MACROH2A1, RNF208, SH3GLB2, ENTPD5, GALK1, TTC31, MMP17, BSN, LNX2,
SRSF6, SLC35D1, NINL, TUBB2A, DPCD, ASB6, SLC2A8, BBOF1, BHLHA15, PSMG1, GXYLT1, WRN, ELL2, SLC2A13, SERTAD1, PPM1J, PBRM1, MED26, SREBF1, HUWE1, USP8, CPEB3, CPT1B, HTR6, MAPK9,
ERMAP, URGCP-MRPS24, ELMOD1, SP4, SMURF2, PCGF3, EVL, RNF44, TMEM243, PGRMC2, SPTAN1, H1-0, ERFE, YWHAG, GAB3, NANS, YAF2, ANKRD35, SEMA7A, MKKS, RBX1, ATRAID, CA8, ASPHD1, LZTS3,
GPX1, BRME1, KRABD3, VSTM4, ZNF333, PHLDA3, IBA57, ICMT, TESK1, XPO1, HBEGF, SCAF1, AIFM3, LAMB3, SPOP, LILRA5, C1QL4, EEF1AKMT4-ECE2, PRAC2, CHRNA4, MECOM, CYP2W1, P3H3, ESR1, MMD2,
CDH17, CABP2, ZNF385A, CD22, ADRM1, RITA1, ZBTB9, CLIP3, PILRB, SHPRH, TEKTIP1, PPM1F, SMARCE1, MAP3K5, DUSP3, FGF4, DENND2D, CREG2, COMTD1, SMCR8, GLRX2, HSBP1L1, NKX3-2, TMEM229A, COMMD7,
SAFB, PTAR1, LMNB2, RAVER1, ANKS3, DNAAF8, NLE1, WNT3A, LENG9, DUS1L, FAM246A, ZBTB7C, FBXO43, PHC2, KPNA3, ITGB1BP1, CPSF3, CTTNBP2, RET, UBP1, ZFTA, TMEM178B, MRPL40, CYBA, FARS2,
WTIP, LYRM4, STMN1, SH3KBP1, DGCR2, USP28, INO80D, PHKA2, GSR, ELOB, EIF4A3, CCDC166, SFR1, MBD4, EXOSC6, PPHLN1, ADGRA1, TOR2A, SGPP1, IRF4, ZNF525, STN1, GET4, SDC4, ANKS6,
RNPS1, LMF1, MTMR12, SAMD10, EIF5A2, ING4, CADM4, POGK, YJEFN3, SLC25A14, IKZF4, TRABD, PDE4C, DUSP13B, GADD45B, TSC22D1, ARHGEF15, ASIC1, COL9A3, KLF8, DCLK1, ITGB3BP, LFNG, KREMEN2, HARS1

Link: https://ncbi.nlm.nih.gov/gene/389058
